# M16.49 Inflammation

Organism: Homo sapiens
Source: BloodGen3 blood transcription modules
Method: co-expression across 16 blood transcriptome conditions

Genes (45):
- CTBP2 (C-terminal binding protein 2)
- IP6K2 (inositol hexakisphosphate kinase 2)
- TCEA1 (transcription elongation factor A1)
- LOC653663
- ZMYM5 (zinc finger MYM-type containing 5)
- PRIM2 (DNA primase subunit 2)
- MOB4 (MOB family member 4, phocein)
- SF3B1 (splicing factor 3b subunit 1)
- SLC39A6 (solute carrier family 39 member 6)
- SRSF10 (serine and arginine rich splicing factor 10)
- TRAPPC13 (trafficking protein particle complex subunit 13)
- CCNYL1 (cyclin Y like 1)
- FBXO3 (F-box protein 3)
- TRIM23 (tripartite motif containing 23)
- NEDD1 (NEDD1 gamma-tubulin ring complex targeting factor)
- LOC644584
- AMY2B (amylase alpha 2B)
- C9orf72 (C9orf72-SMCR8 complex subunit)
- ING4 (inhibitor of growth family member 4)
- PRKACB (protein kinase cAMP-activated catalytic subunit beta)
- ABHD17B (abhydrolase domain containing 17B, depalmitoylase)
- P2RY14 (purinergic receptor P2Y14)
- AMY1B (amylase alpha 1B)
- ZNF654 (zinc finger protein 654)
- LAIR1 (leukocyte associated immunoglobulin like receptor 1)
- LOC650155
- CLEC12A (C-type lectin domain family 12 member A)
- CXCL8 (C-X-C motif chemokine ligand 8)
- MDM4 (MDM4 regulator of p53)
- MRPL30 (mitochondrial ribosomal protein L30)
- INTS4 (integrator complex subunit 4)
- ST8SIA4 (ST8 alpha-N-acetyl-neuraminide alpha-2,8-sialyltransferase 4)
- CCR2 (C-C motif chemokine receptor 2)
- GCC2 (GRIP and coiled-coil domain containing 2)
- SCAMP1 (secretory carrier membrane protein 1)
- PHC3 (polyhomeotic homolog 3)
- UTS2 (urotensin 2)
- GPHRA (golgi pH regulator A)
- GALC (galactosylceramidase)
- PIAS2 (protein inhibitor of activated STAT 2)
- LOC648189
- RECQL (RecQ like helicase)
- LOC730995
- BTN2A1 (butyrophilin subfamily 2 member A1)
- RWDD3 (RWD domain containing 3)

Module aggregate: A25
